Organism: Homo sapiens
Source: miEAA, NPInter mature

microRNAs (9):
hsa-miR-122-3p hsa-miR-1251-5p hsa-miR-142-3p hsa-miR-3065-3p hsa-miR-3119 hsa-miR-3189-3p hsa-miR-615-3p hsa-miR-633 hsa-miR-93-3p

microRNA set: KIAA1191
